GO0009725 response to hormone stimulus
Homo sapiens, miEAA, miRWalk GO mature

microRNAs (54):
hsa-let-7e-5p hsa-let-7f-5p hsa-miR-1-3p hsa-miR-106b-5p hsa-miR-10a-5p hsa-miR-122-5p hsa-miR-124-3p hsa-miR-125a-5p hsa-miR-1260b hsa-miR-130a-3p hsa-miR-133a-3p hsa-miR-133b hsa-miR-155-5p hsa-miR-16-5p hsa-miR-17-5p hsa-miR-186-5p hsa-miR-18a-3p hsa-miR-18a-5p hsa-miR-192-5p hsa-miR-193b-3p hsa-miR-196b-5p hsa-miR-197-3p hsa-miR-19b-3p hsa-miR-206 hsa-miR-21-5p
hsa-miR-215-5p hsa-miR-222-3p hsa-miR-224-5p hsa-miR-23b-3p hsa-miR-24-3p hsa-miR-26b-5p hsa-miR-296-3p hsa-miR-29c-3p hsa-miR-302a-3p hsa-miR-30a-5p hsa-miR-30b-5p hsa-miR-30c-5p hsa-miR-320a-3p hsa-miR-324-3p hsa-miR-326 hsa-miR-331-3p hsa-miR-335-5p hsa-miR-33a-5p hsa-miR-34a-5p hsa-miR-361-5p hsa-miR-409-3p hsa-miR-425-5p hsa-miR-484 hsa-miR-615-3p hsa-miR-760
hsa-miR-877-5p hsa-miR-92a-3p hsa-miR-92b-3p hsa-miR-940
